# UC-K12-10 iModulon

Organism: Escherichia coli K-12 MG1655
Source: iModulonDB, dataset modulome
Method: independent component analysis of an RNA expression compendium
Expression variance explained: 0.16%

Member genes:
- intR (b1345): Rac prophage; putative integrase [Replication, recombination and repair]
- xisR (b1346): Rac prophage; excisionase [Function unknown]
- rcbA (b1347): Rac prophage; double-strand break reduction protein [Translation, ribosomal structure and biogenesis]
- ralR (b1348): endodeoxyribonuclease toxin RalR
- recT (b1349): Rac prophage; recombinase, DNA renaturation [Replication, recombination and repair]
- recE (b1350): Rac prophage; exonuclease VIII, ds DNA exonuclease, 5' --> 3' specific [Replication, recombination and repair]
- racC (b1351): protein RacC
- kilR (b1352): Rac prophage; inhibitor of FtsZ, killing protein [Function unknown]
- ydaG (b1355): Rac prophage; uncharacterized protein YdaG [Function unknown]
- racR (b1356): Rac prophage; DNA-binding transcriptional repressor RacR [Transcription]
- ydaS (b1357): Rac prophage; toxin YdaS [Function unknown]
- ydaT (b1358): Rac prophage; protein YdaT [Function unknown]
- ydaU (b1359): Rac prophage; DUF1376 domain-containing protein YdaU [Function unknown]
- ydaF (b4527): Rac prophage; DUF1391 domain-containing protein YdaF [Function unknown]

Function: Unknown
Category: Unknown
